# MCM7 (minichromosome maintenance complex component 7)

Organism: Homo sapiens
Source: ChIP-Atlas target genes
Method: ChIP-seq peaks within 1 kb of the transcription start site, averaged over public experiments; at most 1,000 genes are listed

Genes ranked by mean peak score (1000):
TCEANC, TMX3, CCDC102B, GTF2H4, POLR1F, OPA3, RXRA, RBPJ, DDX39B, FAM107B, ZNF155, CNOT10, EGFR, ZC3H15, OXR1, CXorf38, PROSER1, NHLRC3, ATF6, SUGT1, HES4, SLC25A23, MTRF1L, ATP7B, ALG11,
GTPBP3, NAPG, NOCT, THAP9, SEC31A, CLPTM1, ATP2B4, LCLAT1, PYURF, PIGY, HERC3, SAMM50, ANO8, GATAD2A, TM4SF19, RARA, LEKR1, FKTN, CD14, ALDH3B2, ARRDC4, HES1, PMEPA1, DAPP1, HRH1,
TXNIP, TAF6L, UCHL5, RO60, TRAK1, POMP, MTMR1, TXNL4A, RBFA, KRTAP4-6, CEACAM19, URGCP, UBE2D4, NUCB2, IL1B, NACA, RBBP8NL, PTK2, CYP1B1, S1PR2, TMED5, CCDC18, TMEM87A, GANC, STK3,
ACSL3, GJB5, TRIM5, KRT17, SH3TC2, UQCRC2, ANXA8, PEX26, EIF4ENIF1, BLOC1S4, H2BC26, H2AC25, CD59, TRIM56, LSM14B, MED14, FGF1, PI3, DSTN, BFSP1, CAP1, GGPS1, ARID4B, BCAP31, ABCD1,
TAGLN2, SACK1A, SERPINB13, SCNM1, LYSMD1, FRMD6, LAMA3, LZTFL1, DGKH, TSR2, PLEKHG2, OR9A4, MCC, POLG, RAP2A, DSP, MAGT1, DUS4L-BCAP29, DUS4L, TASP1, ISG20, MAP1LC3B2, TUFT1, PPIH, CDK6,
TMEM265, CHD1, HAS3, MSANTD3, JUP, TMEM65, SRI, NOD2, RPRD1A, RAB27B, TSKU, RHEBL1, RAD9A, BIRC3, BCL10, SNRPE, ACTBL2, LTBR, TAF3, SLC52A3, USP9X, SLC50A1, METRN, GPKOW, OR10AC1,
TRADD, FBXL8, CD247, GRHL3, SLBP, SNX25, HEY2, RCOR1, SGMS2, FUNDC2, FUNDC1, DENND6A, RPL39, ZC3H3, MAP3K9, GRHL2, CNTN1, ETV3, COG5, TMED2, EIF5A2, POM121, ADGRL2, MRPS24, E2F6,
SSX2IP, SAP30BP, RECQL5, COPS4, SKIC3, ARSK, DAW1, OXSM, NGLY1, SPRY4, SLPI, TPR, ODR4, GBA1, TOP6BL, ANXA8L1, CYCS, SERPINB7, EIF2B5, NCKAP1, VPS11, TRIM29, PTHLH, KRT14, TIAM1,
LOC150051, ETV6, TACC2, YBX3, FAM156B, FAM156A, SLC33A1, GPR137, RFFL, ZFAND5, C11orf91, RICTOR, PDHX, APIP, GPR39, IGSF9, DUT, UBE2C, HES5, SMC1A, RIBC1, SMAD3, MFAP2, SLC25A45, SLC4A2,
VPS18, HR, C4orf54, GSN, S100A3, FAM81A, S100A2, KIFC3, MED31, C17orf100, ZNF567, LOC101928764, DZIP1L, DSG3, POLR3F, DZANK1, COG7, ERICH1, SMN2, SMN1, TYSND1, NUDCD1, SPAAR, CLCF1, INTS3,
SP110, PDRG1, CCR7, TADA2B, PLK1, CFAP184, FJX1, SLC38A12, NAT9, GNAL, MAP4K1, EIF3K, NDE1, RNF168, ZNF580, TRIM34, ID1, MTSS2, FEM1A, SRRT, PSEN1, BORCS7, LY6K, HPSE, STXBP3,
KRT75, PLS3, TMEM40, PPFIBP2, LGMN, NEK8, RTF2, CSF2, POLR2G, GTPBP8, HEBP2, TIMM23, ISYNA1, TNIP1, KRTAP2-4, ACADVL, EHF, DSC3, PLPBP, EDN2, ASAP1, ATF3, NDUFC1, NAA15, APC2,
SRD5A1, DOCK9, KRT6A, CRYM, CDK8, GPN3, FAM216A, LAMC2, NNMT, ANKRD2, MYOF, CSNK1A1, TRIB1, CD2BP2, ZNF449, NIPAL1, CNGA1, NCAPH2, LMF2, ADAP1, PTER, SCML1, MICALL1, NAB1, EFNA1,
ADGRF4, AKAP13, SH3BGR, LCA5L, LMNA, METTL2A, DIMT1, STX16, SEC16B, AMOTL2, PRC1, ZC3H11A, MSL3, CAV1, NUTF2, CENPT, ABHD17A, TRUB2, COQ4, RASA3, IFT88, OSMR, RTL10, GNB1L, ACOT7,
NEDD4, RBBP7, MSH3, DHFR, MAGED2, PLCXD2, CD47, GPR161, TTC9C, HNRNPUL2, RALBP1, DDR1, NPAS4, MCTP1, VGLL4, PAFAH2, EGR1, GNAI2, COMMD9, PRSS22, PITPNA, EPRS1, SKAP2, PPP5D1P, CALM3,
CD46, PIH1D2, NKAPD1, SEMA4B, FLOT1, TES, NOTCH2NLA, ZFP1, DHRS3, NSUN6, ARL5B, ADGRG6, ZNF12, UBFD1, EARS2, DBF4B, KRT16, NPTN, ZBED2, SPATA12, UBE2Z, RGP1, GBA2, TUBG1, RETREG3,
CD55, KMT2A, SNAP47, MAF1, PHLDA2, IKBKE, EIF2S3, PTCHD4, USP28, RAB7B, PCNA, CDS2, THAP10, LRRC49, LIMS1, POLA1, SYT8, RAB5B, CAMTA1, THBD, NUF2, SPHK1, C1orf174, SIPA1L2, USP11,
NBR1, TNFAIP1, IFT20, NOTCH2NLC, ADAR, DENND2C, TLE1, SLU7, IMMP1L, GPRC5A, ELP4, IFI16, NOLC1, ATP8B1, SSBP1, HSPA4L, FERMT1, TADA1, ALKBH2, AIRIM, TRAPPC4, SYBU, RPS25, FOS, IL7R,
PUM3, ALOXE3, PAK1, NAPA, SDK1, BET1, OSGEP, APEX1, CD82, OSBPL3, MATCAP2, CDKN2B, ANLN, BCAT1, DRG2, HNRNPH1, STYX, PARP2, DCTN1, PARK7, HYKK, RARG, SLC9A8, YAP1, ATP5MJ,
RPL23A, KAT8, ETFA, WDR74, IL1RN, EIF2D, RIPK1, ATR, FGL1, PDCD6, KLC1, AEBP2, CSNK2A1, ABL2, LDAF1, DNAH3, ATAD2, SCAND1, RPS12, HARS2, HARS1, CDK12, TM2D3, KIF18B, PCF11,
LCE3D, GNAI1, KCTD11, ZNF408, ARHGAP1, ZNF668, NR2F6, LOC112694756, TOP3A, SMCR8, SEPTIN9, RND3, YOD1, PFKFB2, KLK9, CCN3, RBAK-RBAKDN, RBAK, MIDEAS, NAMPT, ANKRD50, PLEKHF1, PRKAG2, EVPL, EIF1AX,
SYTL5, ABCB10, SRFBP1, CFAP20, ZNF653, STING1, EMP1, DNASE2, CUL5, COMMD6, ZBTB18, PSMD2, PSMF1, PALS1, SERPINE1, RCOR3, FKBP9, KLK10, ADK, DDN, CYC1, COQ8B, COX18, FAN1, RBBP5,
DRD2, AHCY, TACSTD2, RP1L1, NDUFA12, RPL5, PMS2, GRAMD1C, AIMP2, STIM1, METTL13, MACC1, ARL2BP, RNF43, SOS2, EFNB1, RPS6KA4, LGALS9, TANK, SELENOH, WDR19, TMIE, ALS2CL, ZC2HC1C, KDM6A,
ACYP1, KRAS, TMCC1, FDX1, CLCN3, NPIPB11, MLST8, DHX33, ZRANB3, RLF, R3HDM1, MMUT, CENPQ, BNIP1, UBE2J2, THEM6, SUN1, ING3, CRKL, CGRRF1, HTATSF1, RDH13, PLEKHG6, ZBTB38, BTBD1,
PURB, FAM227B, DTWD1, CAV2, NMD3, KPNA7, RHOBTB2, ETS1, CCNL1, POLD4, PEX3, ADAT2, LRIG1, ABI3BP, PPP1R18, HMOX2, MT1X, INPP5K, CUTA, MTF2, LEMD3, RAC1, YKT6, RAD52, DCLRE1B,
AP4B1, KRT6B, PPME1, C2CD3, IL16, HCFC1, ANXA2, DNAJC14, CLDN7, ZZEF1, ZNF674, PARG, CYB5D2, CLTB, SLC30A1, LIMA1, HEY1, THOC1, PSORS1C1, DDX5, KRTAP2-3, NAT10, YIPF4, NPC1, BMF,
SPRED2, SERTAD4, MEF2C, OTUD1, NUP42, TIGD5, EEF1D, FOSL1, TET3, CTNNAL1, BTG1, AVPI1, USP30, C1orf226, TAP1, PSMB9, GSDMC, M6PR, KLRG1, TBC1D13, GNA11, FBH1, ANKRD16, BHLHE40, KLHL20,
TM4SF1, SYCE3, PMAIP1, NOB1, MCM7, DPY19L4, AP4M1, SELENOM, MRI1, PGGHG, NEBL, WASHC5, SLC25A32, NSMCE2, ZBED11, DCAF13, TBL1X, NDUFA2, IK, COX20, SETX, JMJD4, MPC1, CSNK1E, P2RX7,
PRXL2C, DYNC2I1, KDM5C, HDAC9, CDK5RAP3, PDZK1, NLRX1, ALS2, PRRG2, NOSIP, NCKAP5L, GBP6, TNFRSF19, SULT1A4, SULT1A3, LOC100421372, HSPA14, CDNF, NOTCH2, AP5S1, PRPF19, CLSTN1, ANKRD1, ZGPAT, ARFRP1,
JPH2, INO80C, PKP2, BPHL, SPNS1, NOTCH1, NANP, ANKRD22, SLC43A2, ITPRIP, AURKAIP1, APC, DNASE1L1, NR1D1, RMDN3, NCOR1, KCNMA1, TRIP4, EIF3C, PPP4R3B, NOP2, ZNF23, KCTD1, TIMM44, HHIPL1,
CCDC85C, DSG2, HPRT1, ARL4A, F2RL1, COMT, TRIB3, KDSR, S100A16, VPS28, TMEM167B, NSFL1C, NRBP2, POT1, PGLYRP4, H4C3, AGTRAP, DDI2, UBE2R2, TMEM187, NME1-NME2, NME1, GTF2H2C, COMMD2, GTF2H2,
CLTC, ANKRD40, TPT1, INTS13, FGFR1OP2, CD276, TMEM101, C12orf43, TYW1, SBDS, PLEKHG1, NFKBIA, FDPS, CYP51A1, EVPLL, RHPN1, NET1, PROCR, ARSD, ITPK1, IVL, GTF2H2C_2, ECI1, CCDC88A, SPEN,
JARID2, SMARCD2, LGALSL, H4C12, GNB2, PAXBP1, COA1, MYO18A, MIPOL1, C20orf141, SEC11A, TNFAIP3, TMPRSS11F, MRPS14, CFLAR, NFE2L2, DRAP1, C11orf68, NRBF2, UTP3, UGT1A6, ZER1, METTL3, IPO4, WNT9A,
IFTAP, UMPS, THEM4, STARD3NL, SLC24A1, NBEAL2, INTS14, HCCS, C4orf36, ADAT1, P4HA2, H4C15, H4C14, TATDN3, NSL1, IQCF1, FETUB, MAPRE2, RNF224, PUM1, LAMB3, BAG6, TMEM222, MSL2, KANK1,
SQOR, RAPGEF5, MORC4, SLC31A1, SH2D2A, NTRK1, FKBP15, MAPK6, EPC1, RPL37, PAN2, RFC4, TMEM186, PMM2, CLPTM1L, NCOA1, GCLC, SMG8, MYC, SLC39A11, PET117, LYPD1, KAT14, SURF6, KRT80,
ARHGEF5, LAPTM5, PRKAB2, ERCC1, CHD1L, RBM28, CLIP2, C19orf48P, VTA1, SRPX2, NMBR, KIAA0040, RAET1E, MRPS23, ITPKC, ARHGAP32, PHF19, FZD1, ALDOA, VTCN1, CYREN, AOPEP, RPL27, FCF1, EXD2,
DHX8, AREL1, INTS1, HAX1, COQ8A, SPA17, SIAE, CDIPT, LOC388282, IL1RAP, TCF3, MED23, CALM1, C3orf52, NMT1, NAA35, IER5, DST, DCAKD, C21orf58, ZNF513, TOP3B, HSPE1-MOB4, HSPE1, HSPD1,
PARP4, METTL9, AURKB, TPM1, SLC39A2, SH2B2, PDIA4, NIBAN2, MB21D2, ADGRG1, POLR2J3, EMD, DGCR6L, STAT1, ATXN2L, TREX1, UHRF2, MAP2K5, LRP2BP, ANKRD37, TTC39C, SLC44A1, SH2D3A, RAB40C, PRKAB1,
MET, B4GALT7, GABARAPL1, CNOT3, ADPGK, UTP18, MRPL15, MBTD1, DDX18, PHLDB2, H4C4, ATP6AP2, SF3A3, NTAN1, CLN6, SLC35A4, NUDT15, BEND3, APBB3, USP38, SMARCA5, PPIB, LSG1, DCP1A, TOR1AIP1,
PRNP, NABP1, RWDD2B, PRR14, IQCH, DNAJC30, CFAP418, BUD23, ALOX5AP, AAGAB, TBX6, SYNPO, SPRR1B, SLC35E2A, FAM3C, UBE2Q2, SNRPB, FAM25G, FAM25C, DDX19A, ZNF687, ZNF45, SLC44A2, NECTIN2, LNPEP
